Klhl7
Mus musculus, miEAA, miRTarBase mature

microRNAs (6):
mmu-miR-340-5p mmu-miR-3097-3p mmu-miR-717 mmu-miR-509-5p mmu-miR-669o-5p mmu-miR-669c-5p
